Disease: primary ciliary dyskinesia 3
Species: Xenopus laevis
Database: Alliance of Genome Resources disease annotations
Description: A primary ciliary dyskinesia that is characterized by autosomal recessive inheritance with outer dynein arm defect, ciliary akinesia and variable occurence of situs inversus and has material basis in homozygous or compound heterozygous mutation in the DNAH5 gene on chromosome 5p15.
Identifier: DOID:0110599
Synonyms: CILD3; DNAH5-RELATED CONDITION; primary ciliary dyskinesia 3, with or without situs inversus
Parent terms: is a primary ciliary dyskinesia
Evidence codes: IEA electronic annotation

Associated genes (1):
- dnah5.L (dynein axonemal heavy chain 5 L homeolog): implicated via orthology, IEA based on DNAH5 (Hsa)
